# retinal disease

Organism: Homo sapiens
Source: Harmonizome dataset DISEASES Experimental Gene-Disease Association Evidence Scores
Set type: disease
Association: gene-disease associations by integrating evidence from experimental studies
Measurement: genetic association by data aggregation from genome-wide association and other genetic association studies

An eye disease that is located_in the retina. (Human Disease Ontology, DOID_5679)

Genes (89):
CFH, HTRA1, SKIC2, TGFBR3, LOXL1, CFB, APOC1, ATOH7, KIAA0825, MTAP, CDKN2B, COL8A1, TNFRSF10A, CARD10, PLEKHA7, SIX1, SLC16A8, CAV1, IER3, NOTCH4, LIPC, TGFBR1, HS6ST3, MCUB, RAD51B,
NELFE, CFI, ZFPM2, COL11A1, ATF6B, TNXB, ARHGAP22, SRBD1, ADAMTS9, CETP, VEGFA, PLXDC2, FRK, FOXO1, CHEK2, GAS7, DCLK1, C3, TMCO1, B3GLCT, REST, NT5DC1, COL10A1, BCAS3, COL5A1,
RERE, ZWINT, ZBTB18, TXNRD2, ARID3A, MYSM1, FSTL5, NCKAP5, MCHR2, STOML1, RBFOX1, CCNL1, VEPH1, TBC1D21, TOMM40, NECTIN2, NDST4, AMY1A, MBL2, SCPEP1, INSR, UST, TCF4, TNFSF4, OSCP1,
ELOVL5, TYR, KLHDC7A, MIR29B2CHG, NMRK2, POSTN, KCNK1, UCHL3, CREB5, MPRIP, RAB30, CLIC5, GLI3, GRAMD2B
